Organism: Homo sapiens
Source: ChEA3 tissue library, circulatory
Content: genes co-expressed with the factor in samples of this tissue

Co-expressed genes (300):
RP11-65B7.2, NPR3, DAZ4, LACC1, ADAMTS3, FGF7, SPATA31F3, ZMAT4, ADD3, AC005008.3, GABRE, GNA14, CCPG1, FST, CTSO, MYH15, RP11-334E6.4, RP11-397J20.1, DCT, ELOCP20, NUCB2, LPAR1, IL1R1, MSTN, LAMC1,
ABCA9, DDR2, UGGT2, KB-1073A2.1, HSD11B1, NDUFB8P1, PTX3, RASSF8, PPFIBP2, MIA3, IMPACT, RP11-266K4.1, CPD, SRGAP2C, CTAG2, OBP2B, RP11-639F1.1, UCN3, RBMY2GP, BMI1, RP11-407A16.1, GINM1, AC006335.6, ANKRA2, STEAP2,
AC009120.3, AC114760.1, DMGDH, USP9YP14, RP3-400B16.2, FRMD7, NLGN4Y, NFYB, FAP, USP9Y, MAP4K3, LRRC17, AP000322.53, CH507-396I9.3, HIF1A, NIPA2P1, ZFY, OXR1, TTC39DP, CFH, MCEE, EIF1AY, FSTL1, LIPM, RP11-166N6.1,
BTBD8, RP11-51F16.8, PDGFRA, XKR3, SERF1AP1, DDX3Y, AC242988.1, LGR4, EMC2, RP11-339B21.8, ZNF25, CFAP97, SPIN3, CTB-55P19.1, RBMY2WP, KDM5D, GOLGA8B, NCOA7, CATSPERT, CCL7, ENOX1, PRKAA1, PTGS1, PTER, SMIM14,
TMEM47, PIP, LNP1, SLC39A6, AC016577.1, CEMIP, C10orf53, BLTP3B, OVCH1, KRTAP21-4P, KEL, TIMM8AP1, CFAP58, CD68, ZFP91, CCKBR, SEL1L, NEK7, GAS1, ANKRD31, EIF4G3, KRCC1, CEP63, STEAP1, RP11-109M19.4,
HEPH, TRIQK, GOLGA8Q, USO1, NFE2, GORAB, CFAP43, SLC39A8, NR3C1, BMS1P3, DPP4, PCYOX1, FIP1L1, SOS1, EHBP1, RPL13AP5, OR9A2, ANGPTL2, ABCA8, VGLL3, ARL1, FAM8A1, ZNF577, OR52A5, ITM2B,
RP11-3B12.4, PLET1, CAST, TCAF1, C1GALT1, RPS12P15, ANKRD62P1, SCRN3, CCNYL3, AC026348.1, SERPINA11, CYP3A52P, RP11-510I21.1, FMO6P, LCA5, EEF1B2P3, UGP2, ZNF404, RP11-69M1.1, RP11-552J9.13, RP3-343K2.4, SEMA3E, ETFDH, RP11-680E19.2, SAGE1,
AGGF1P2, RP13-461N9.2, BNIP3L, FKBP9, AZI2, HLTF, NDFIP1, AC090094.1, MTCO3P22, LGR5, PCDHGB2, CTD-3244O18.5, ZNF354B, RP11-479O9.3, RCAN1, SERINC3, RANBP9, LIMA1, AL022397.1, TMX4, VIT, ARRDC4, DNAI3, PAPPA2, FER1L6,
DORIP1, RP5-860F19.8, SAA4, POM121L9P, TREML2, CTB-16J4.1, BPNT2, UFL1, LEPROT, MTCO3P45, DNAJC1, LMAN1, RBMY2OP, RP11-822E23.3, CBLL1, PRR16, GCG, SPATA31F2P, LA16C-4G1.4, RPL36P1, USP9YP22, SOFU1, CCDC80, OR4A15, CYB5R2,
EPS8, GFPT1, NHS, IQUB, NDUFA5P4, RPS4Y1, EYA2, TRAM1, KYAT3, SDAD1, CLIP4, AC009491.2, UGCG, CALD1, STATH, RAD50, SGCE, DEFB108D, LIPK, RP11-155G14.5, FKTN, BTAF1, TAX1BP1, FUT8, RP11-756P10.1,
EBF3, ELOVL2, RAD23B, FAM231B, MAN1A1, LARP7, GOLGA5, GTF2IP9, RNASE4, COG6, MAP9, RP11-143H17.1, MTRNR2L12, SCARB2, SVEP1, PRKG1, DNTT, ARNT, CHMP3, ACOT12, PSD3, RP11-19N8.6, AHSA2P, PIM1, DAB2,
DTWD1, UBLCP1, DNAJC25, SLU7, AHR, UBE2H, ECM1P1, SAR1A, GLT8D2, AC006427.2, CPA1, IBTK, FBXO32, PIGK, ST3GAL1, CTD-2345H1.1, OLFML3, AP4E1, C1S, FAM3C, C1RL, TP53TG3D, ATP11C, ETAA1, LMLN

Transcription factor: HSFY2 (heat shock transcription factor Y-linked 2)
